Organism: Homo sapiens
Source: Enrichr library PhenGenI Association 2021
Set type: genes mapped to variants associated with a trait
Resource: https://www.ncbi.nlm.nih.gov/gap/phegeni

Genes (31):
- AK5 (adenylate kinase 5)
- ANKRD2 (ankyrin repeat domain 2)
- CFL1P8 (cofilin 1 pseudogene 8)
- DDR2 (discoidin domain receptor tyrosine kinase 2)
- DDX18 (DEAD-box helicase 18)
- EHF (ETS homologous factor)
- ELF5 (E74 like ETS transcription factor 5)
- FGFR3P2 (fibroblast growth factor receptor 3 pseudogene 2)
- FTH1P5 (ferritin heavy chain 1 pseudogene 5)
- LINC00906 (long independently transcribed non-coding RNA 906)
- MIR4785 (microRNA 4785)
- MIR8079 (microRNA 8079)
- MTND2P21 (MT-ND2 pseudogene 21)
- MYO3B (myosin IIIB)
- NPC1 (NPC intracellular cholesterol transporter 1)
- PPP1R14C (protein phosphatase 1 regulatory inhibitor subunit 14C)
- RNY3P6 (RNY3 pseudogene 6)
- RPL17P6 (ribosomal protein L17 pseudogene 6)
- RPL18P7 (ribosomal protein L18 pseudogene 7)
- RPS17P5 (ribosomal protein S17 pseudogene 5)
- SERP2 (stress associated endoplasmic reticulum protein family member 2)
- SESN3 (sestrin 3)
- SLC25A1P5 (solute carrier family 25 member 1 pseudogene 5)
- SV2C (synaptic vesicle glycoprotein 2C)
- TANK (TRAF family member associated NFKB activator)
- TENM1 (teneurin transmembrane protein 1)
- TMEM106B (transmembrane protein 106B)
- TRPS1 (transcriptional repressor GATA binding 1)
- UBR3 (ubiquitin protein ligase E3 component n-recognin 3)
- ULBP3 (UL16 binding protein 3)
- VWDE (von Willebrand factor D and EGF domains)

Set: Temporal Lobe
